Organism: Homo sapiens
Source: Gene Ontology annotations
Aspect: biological process
Evidence codes: IDA direct assay; IEA electronic annotation; IMP mutant phenotype; ISS sequence or structural similarity

Genes annotated directly (3):
- ADAM17 (ADAM metallopeptidase domain 17): involved in, IDA (has input TNF) PMID:12777399
- ABCA1 (ATP binding cassette subfamily A member 1): involved in, IMP (has input IL1B; occurs in macrophage; part of interleukin-1 beta production) PMID:11855831; IEA; ISS (occurs in macrophage; part of interleukin-1 beta production; has input IL1B) PMID:29937375
- ADAM8 (ADAM metallopeptidase domain 8): involved in, IDA (has input FCER2; occurs in B cell; part of inflammatory response) PMID:12777399

Further genes annotated to more specific terms (132):
FSHB, NPFF, SYT4, HRH3, SNAPIN, SNAP29, GRM4, RAB3A, RAB11B, FAM3B, SLC44A4, KCNQ1, PRRT2, NIBAN2, GHRH, TACR2, RIMS1, CAMK2G, SYT11, LIN7A, SNPH, WNK4, SYT5, MAFA, SYT2,
UNC13B, SNAP23, ECRG4, BRSK1, ABCC4, GHRL, TBX3, EFR3A, VAMP1, HNF1A, INHBA, SNAP25, SELENOT, NEUROD1, STX19, BEST1, FCER1G, CDK5, PIP5K1C, DNAJC5, NRXN2, CPLX2, STX11, CPLX1, IL6,
SLC18A2, RPH3AL, AP2B1, PTPRN, NAPA, SYN1, EDNRB, SYT13, CARTPT, SYN3, SLC32A1, RAB11FIP5, STXBP3, PPFIA3, STXBP2, SYN2, STXBP1, GHSR, SYT8, SYNJ1, STX2, CPLX3, PTPRN2, EXOC3L1, FSHR,
LIN7B, PORCN, DVL1, PRKACA, PARK7, CLTRN, FOXD1, ADCYAP1, GAL, SNAP47, RAB1A, SYT7, CADPS, HNF1B, TOR2A, OTOF, PCSK5, PDZD11, RIMS2, SV2A, WLS, SNCA, SNX19, SYK, LIN7C,
VAMP2, SLC30A8, RIMS3, LEP, DOC2B, VIP, UNC13C, CYB5R4, BTK, NRXN1, DOC2A, CPLX4, FFAR4, PCLO, STX1A, NOS2, LYN, CGA, SYT9, RAB11FIP2, CDK16, STX1B, CADPS2, UNC13A, SYT1,
PNOC, EDN1, EDN3, PDX1, RPH3A, GNRHR, SYT12

GO term: signal release
The process in which a signal is secreted or discharged into the extracellular medium from a cellular source.
Identifier: GO:0023061
Synonyms: signal secretion
Parent terms: is a secretion by cell; part of cell-cell signaling
Child terms with annotated genes: serotonin secretion (3); renin secretion into blood stream (2); dopamine secretion (1); prostaglandin secretion (3); hormone secretion (57); Wnt protein secretion (2); acetylcholine secretion (1); signal release from synapse (73)
